hair follicle outer root sheath
Homo sapiens, Harmonizome dataset TISSUES Text-mining Tissue Protein Expression Evidence Scores

It surrounds the hair follicle like a sleeve all the way to the bulb. The outer root sheath is essentially a stratified epithelium that is contiguous with the epidermis. (BRENDA Tissue and Enzyme Source Ontology, BTO_0003969)

Set type: tissue
Association: protein-tissue associations from automated text-mining of biomedical literature
Measurement: association by text-mining

Genes (236):
KRT15, CLEC2A, CD200, KRT14, FLG, IVL, KRT16, CD34, TCHH, NES, FGF5, KRT27, SCEL, LGR5, LGR6, DSG1, DSG3, KRTDAP, HRNR, LORICRIN, LHX2, KRT1, BNC1, KRT6A, SH3YL1,
GLI1, EGFL6, KRT8, PHAX, KRT10, KRT38, NPNT, KRT17, PKP1, HOXC12, TYRP1, PKP3, TGM1, KRT81, TGFB2, HOXC13, KRT75, KRT35, SOX9, NGFR, PLET1, MVB12A, KRT86, KRT20, CYTIP,
LEF1, LRIG1, KRT5, KRT19, DSC3, NOTCH1, PHLDA1, AR, GLI2, FOXE1, HSD17B1P1, S100A7, TRPS1, KRT7, CASP14, MED1, POP4, PLEKHM3, SHH, WNT10B, ITGA6, TGFB1, S100A3, TYR, FGF7,
S100A6, DSC2, KRT12, MITF, ODC1, BARX2, PDLIM2, DSG2, TGFBR2, FST, PRLR, SDC1, KRT31, DKK1, EDARADD, HAUS3, POFUT1, HMGN1, FGF18, PTCH1, PCNA, KRT4, FGFR2, PRKCH, KRTAP11-1,
BCL2, CRABP2, SMO, RNASE7, DKK3, ITSN1, RBPJ, FGF13, KRT3, HOXB4, INSC, ILK, AMIGO2, NRG3, DEFB1, TGFB3, LDLRAD4, SULT1A2, PDPN, FGF10, LGALS1, FN1, CTSV, FMO3, KITLG,
HMGN2, TFRC, DKK4, PDSS1, VDR, LGALS3, DCT, BCAP31, DSC1, WNT16, MYC, FZD3, VCAN, SPRY4, DEFB4A, ALDH1A3, EFNA3, SIN3A, JAG2, FGF1, TPRG1L, IGF1, PKP2, LGALS7B, GLB1,
FZD5, CDH1, PTGER4, NR2E3, EGFR, LTBP3, GJA1, LDB1, JUP, LTBP2, S100A2, EHF, GALR3, CSPG4, HOXA4, WNT7B, GJB3, CALB2, WIF1, DLG3, KRT83, MIF, CD24, DVL2, BCAM,
FGF6, ADSL, WNT7A, ECM1, HDAC2, IL1R2, TRPV3, RARG, BAK1, BMP5, NR0B1, HOPX, MSX2, DLX3, SPINT1, CDH3, PSIP1, GAS1, FGFR1, LONP1, CCL27, NTF3, FZD1, ATP6V0A2, HRH4,
DIO2, TP53, NFATC1, NGF, BIN1, SEPTIN4, TGFBR1, S100A4, RIPK1, PEG10, NECTIN1, TYRO3, NANOG, CASK, SMARCA4, MCAM, NID1, FBN1, RSPO1, BCL11B, ARHGAP1, WNT3A, FLCN, LRP6, SOX2,
TMSB4X, UCP3, CD8B, CADM1, RUNX1, JAG1, CLDN1, KLF4, CLDN7, HDAC1, ADAM17
